Transcription factor: SWI4 (SBF complex DNA-binding subunit SWI4)
Organism: Saccharomyces cerevisiae
Source: TFLink, small-scale evidence

Targets (40):
- CDC21 (thymidylate synthase): affinity chromatography technology,electrophoretic mobility shift assay,northern blot [Yeastract]; PMID 1871128, 24170807, 1608451, 15965243
- CDC45 (DNA replication initiation factor CDC45): northern blot [Yeastract]; PMID 24170807, 15965243
- CDC6 (AAA family ATPase CDC6): chromatin immunoprecipitation array,chromatin immunoprecipitation assay,northern blot [GTRD,Yeastract]; PMID 12399584, 7641697, 11572776, 1871128, 15343339, 16709784 and 3 more
- CLB2 (B-type cyclin CLB2): array technology/partial DNA sequence identification by hybridization,chromatin immunoprecipitation array,northern blot [Yeastract]; PMID 12399584, 11572776, 15343339, 16880382, 16709784, 11206552 and 2 more
- CLB6 (B-type cyclin CLB6): array technology/partial DNA sequence identification by hybridization,chromatin immunoprecipitation array,chromatin immunoprecipitation assay,full identification by RNA sequencing,northern blot [Yeastract]; PMID 12399584, 28505153, 11572776, 15343339, 16880382, 16709784 and 4 more
- CLN1 (cyclin CLN1): array technology/partial DNA sequence identification by hybridization,chromatin immunoprecipitation array,chromatin immunoprecipitation assay,full identification by RNA sequencing,northern blot,tag visualisation by enzyme assay [Yeastract]; PMID 12399584, 11572776, 28505153, 2142620, 9083033, 15343339 and 11 more
- CLN2 (cyclin CLN2): array technology/partial DNA sequence identification by hybridization,chromatin immunoprecipitation array,chromatin immunoprecipitation assay,footprinting,full identification by RNA sequencing,northern blot,tag visualisation by enzyme assay [GTRD,Yeastract]; PMID 11572776, 20385592, 16880382, 27924024, 19823669, 23593391 and 18 more
- CTS1 (chitinase): array technology/partial DNA sequence identification by hybridization,northern blot [Yeastract]; PMID 24170807, 1730413, 16880382
- ECM1 (Ecm1p): array technology/partial DNA sequence identification by hybridization,chromatin immunoprecipitation array,chromatin immunoprecipitation assay,northern blot [Yeastract]; PMID 12399584, 11572776, 15343339, 20385592, 16709784, 11206552 and 3 more
- ELO1 (fatty acid elongase ELO1): array technology/partial DNA sequence identification by hybridization,chromatin immunoprecipitation array,chromatin immunoprecipitation assay,northern blot [GTRD,Yeastract]; PMID 12399584, 11572776, 28505153, 15343339, 20385592, 16709784 and 4 more
- ERP3 (Erp3p): northern blot [Yeastract]; PMID 24170807, 15965243
- FKS1 (1,3-beta-D-glucan synthase): chromatin immunoprecipitation array,chromatin immunoprecipitation assay,northern blot [GTRD,Yeastract]; PMID 11572776, 8890173, 7828729, 16709784, 11206552, 27924024 and 1 more
- FLO11 (Flo11p): chromatin immunoprecipitation array,quantitative reverse transcription pcr [Yeastract]; PMID 16709784, 24170807, 20333241
- GSC2 (1,3-beta-glucan synthase GSC2): array technology/partial DNA sequence identification by hybridization,chromatin immunoprecipitation assay,tag visualisation by enzyme assay [Yeastract]; PMID 24170807, 19805511, 18268013, 16880382
- HCM1 (Hcm1p): array technology/partial DNA sequence identification by hybridization,chromatin immunoprecipitation array,chromatin immunoprecipitation assay,northern blot [GTRD,Yeastract]; PMID 12464632, 12399584, 15343339, 20385592, 16709784, 11206552 and 3 more
- HO (Hop): array technology/partial DNA sequence identification by hybridization,chromatin immunoprecipitation array,chromatin immunoprecipitation assay,electrophoretic mobility shift assay,quantitative reverse transcription pcr [Yeastract]; PMID 12399584, 11572776, 9083033, 25512608, 21840992, 15343339 and 9 more
- HSP150 (heat shock protein HSP150): array technology/partial DNA sequence identification by hybridization,northern blot [Yeastract]; PMID 20385592, 14665455, 24170807
- HTA1 (histone H2A): array technology/partial DNA sequence identification by hybridization,chromatin immunoprecipitation array,electrophoretic mobility shift assay,full identification by RNA sequencing [Yeastract]; PMID 12399584, 28505153, 11572776, 21115727, 15343339, 20385592 and 2 more
- HTA2 (histone H2A): array technology/partial DNA sequence identification by hybridization,chromatin immunoprecipitation array,northern blot [Yeastract]; PMID 12399584, 11572776, 15343339, 20385592, 16880382, 15965243 and 1 more
- HTB1 (histone H2B): array technology/partial DNA sequence identification by hybridization,chromatin immunoprecipitation array,chromatin immunoprecipitation assay,electrophoretic mobility shift assay [Yeastract]; PMID 12399584, 11572776, 21115727, 15343339, 20385592, 16709784 and 2 more
- IME1 (transcription factor IME1): tag visualisation by enzyme assay [Yeastract]; PMID 24170807, 20739709, 24236068
- MSB2 (Msb2p): array technology/partial DNA sequence identification by hybridization,chromatin immunoprecipitation array,chromatin immunoprecipitation assay,northern blot,quantitative reverse transcription pcr [GTRD,Yeastract]; PMID 12399584, 11572776, 15343339, 16880382, 20333241, 16709784 and 4 more
- MSH2 (mismatch repair ATPase MSH2): tag visualisation by luciferase assay [Yeastract]; PMID 23261051, 24170807
- PCL1 (Pcl1p): array technology/partial DNA sequence identification by hybridization,chromatin immunoprecipitation array,chromatin immunoprecipitation assay,full identification by RNA sequencing,northern blot [GTRD,Yeastract]; PMID 12399584, 11572776, 28505153, 15343339, 20385592, 16880382 and 7 more
- PCL2 (cyclin PCL2): array technology/partial DNA sequence identification by hybridization,chromatin immunoprecipitation array,chromatin immunoprecipitation assay,northern blot [GTRD,Yeastract]; PMID 12399584, 11572776, 15343339, 20385592, 16880382, 11206552 and 4 more
- PLM2 (Plm2p): chromatin immunoprecipitation array,northern blot [Yeastract]; PMID 12464632, 12399584, 15343339, 11206552, 15965243, 24170807
- POL30 (proliferating cell nuclear antigen): chromatin immunoprecipitation array,reverse transcription pcr [Yeastract]; PMID 16709784, 24170807, 19094980
- PST1 (Pst1p): array technology/partial DNA sequence identification by hybridization,tag visualisation by enzyme assay [Yeastract]; PMID 20385592, 18478233, 24170807
- PUP3 (proteasome core particle subunit beta 3): northern blot [Yeastract]; PMID 24170807, 15965243
- RAD27 (multifunctional nuclease RAD27): northern blot [Yeastract]; PMID 24170807, 15965243
- REV7 (Rev7p): northern blot,reverse transcription pcr [Yeastract]; PMID 19150335, 24170807
- RNR1 (ribonucleotide-diphosphate reductase subunit RNR1): array technology/partial DNA sequence identification by hybridization,chromatin immunoprecipitation array,chromatin immunoprecipitation assay,northern blot,reverse transcription pcr [Yeastract]; PMID 12399584, 11572776, 15343339, 16880382, 16709784, 11206552 and 5 more
- RNR3 (ribonucleotide-diphosphate reductase subunit RNR3): chromatin immunoprecipitation array,western blot [Yeastract]; PMID 16709784, 24170807, 22234187
- RNR4 (ribonucleotide-diphosphate reductase subunit RNR4): array technology/partial DNA sequence identification by hybridization,reverse transcription pcr,western blot [Yeastract]; PMID 24170807, 22234187, 16880382, 19094980
- SIM1 (putative glucosidase SIM1): array technology/partial DNA sequence identification by hybridization,chromatin immunoprecipitation array,chromatin immunoprecipitation assay,northern blot [GTRD,Yeastract]; PMID 12399584, 11572776, 15343339, 20385592, 16709784, 11206552 and 4 more
- SWI4 (SBF complex DNA-binding subunit SWI4): array technology/partial DNA sequence identification by hybridization,chromatin immunoprecipitation array,chromatin immunoprecipitation assay,tag visualisation by fluorescence [GTRD,Yeastract]; PMID 12464632, 12399584, 11572776, 15343339, 20385592, 16880382 and 6 more
- TOS4 (Tos4p): chromatin immunoprecipitation array,chromatin immunoprecipitation assay,full identification by RNA sequencing,northern blot [Yeastract]; PMID 12464632, 28505153, 16709784, 11206552, 15965243, 19124666 and 1 more
- WSC3 (Wsc3p): quantitative reverse transcription pcr [Yeastract]; PMID 24170807, 24378717
- YHP1 (Yhp1p): array technology/partial DNA sequence identification by hybridization,chromatin immunoprecipitation array,chromatin immunoprecipitation assay,full identification by RNA sequencing,northern blot [GTRD,Yeastract]; PMID 12464632, 12399584, 28505153, 15343339, 16880382, 16709784 and 5 more
- YOX1 (Yox1p): array technology/partial DNA sequence identification by hybridization,chromatin immunoprecipitation array,chromatin immunoprecipitation assay,full identification by RNA sequencing,northern blot [GTRD,Yeastract]; PMID 12464632, 12399584, 28505153, 15343339, 20385592, 16709784 and 5 more
